Relations of Homo sapiens SOX3 in curated interaction databases, through Pathway Commons

SOX3 interacts with ARPC1B (BioGRID) [PMID 36380368]; ATXN1 (IntAct/BioGRID) [PMID 32296183]; AURKA (BioGRID) [PMID 28205554]; CDKN2A (BioGRID) [PMID 28205554]; CRX (IntAct/BioGRID) [PMID 32296183]; DACH1 (BioGRID) [PMID 28205554]; GLIS1 (BioGRID) [PMID 28205554]; GLIS2 (BioGRID) [PMID 28205554]; MYC (BioGRID) [PMID 28205554]; NF2 (BioGRID) [PMID 28205554]; NFIC (BioGRID) [PMID 28205554]; NSD3 (BioGRID) [PMID 28205554]; PAX6 (HPRD) [PMID 12710953]; SOX2 (BioGRID) [PMID 30442713]; TEAD2 (BioGRID) [PMID 28205554]; TERT (BioGRID) [PMID 28205554]; TRAF2 (IntAct) [PMID 32296183]; TRRAP (BioGRID) [PMID 23884650].